Organism: Homo sapiens
Source: MSigDB 2026.2.Hs, GO biological process

Members (6):
- NT5M (5',3'-nucleotidase, mitochondrial)
- NT5C2 (5'-nucleotidase, cytosolic II)
- GDA (guanine deaminase)
- HPRT1 (hypoxanthine phosphoribosyltransferase 1)
- NT5C (5', 3'-nucleotidase, cytosolic)
- XDH (xanthine dehydrogenase)

Gene list: GOBP_GMP_CATABOLIC_PROCESS
GMP catabolic process
Exact source: GO:0046038
